Organism: Homo sapiens
Source: Gene Ontology annotations
Aspect: biological process
Evidence codes: IEA electronic annotation; IMP mutant phenotype; ISS sequence or structural similarity

Genes annotated directly (4):
- ASCL2 (achaete-scute family bHLH transcription factor 2): involved in, IEA
- FOXP3 (forkhead box P3): involved in, IMP PMID:23169781
- IL2 (interleukin 2): involved in, IEA
- SMAD7 (SMAD family member 7): involved in, ISS (occurs in CD4-positive helper T cell); IEA

Genes annotated directly: involved in, ISS; IEA (4):
- ZC3H12A (zinc finger CCCH-type containing 12A)
- TBX21 (T-box transcription factor 21)
- RC3H1 (ring finger and CCCH-type domains 1)
- RC3H2 (ring finger and CCCH-type domains 2)

Further genes annotated to more specific terms (6):
- CD69 (CD69 molecule)
- JAK3 (Janus kinase 3)
- LGALS1 (galectin 1)
- LOXL3 (lysyl oxidase like 3)
- STAT5A (signal transducer and activator of transcription 5A)
- TNFSF18 (TNF superfamily member 18)

GO term: negative regulation of T-helper 17 cell differentiation
Any process that stops, prevents or reduces the frequency, rate or extent of T-helper 17 cell differentiation.
Identifier: GO:2000320
Parent terms: is a negative regulation of immune effector process; is a negative regulation of T-helper cell differentiation; is a negative regulation of T-helper 17 type immune response; is a regulation of T-helper 17 cell differentiation
Regulates: negatively regulates T-helper 17 cell differentiation
Child terms with annotated genes: negative regulation of T-helper 17 cell lineage commitment (7)
